# MHC protein binding (GO:0042287)

Organism: Mus musculus
Source: miEAA, GO Annotations indirect mature

microRNAs (9):
- mmu-miR-136-5p
- mmu-miR-17-5p
- mmu-miR-223-3p
- mmu-miR-224-5p
- mmu-miR-3065-5p
- mmu-miR-324-3p
- mmu-miR-3470a
- mmu-miR-677-5p
- mmu-miR-9-5p
